HCC1187
Homo sapiens, Harmonizome dataset Achilles Cell Line Gene Essentiality Profiles

disease: primary ductal carcinoma (Cell Line Ontology, CLO_0003632)

Set type: cell line
Association: gene-cell line associations by sensitivity of cell line to gene knockdown
Measurement: relative cell proliferation

Increased fitness (325):
ALG12, ADARB2, TTLL4, COX8A, ZRANB2, TMED3, APOO, EFNA3, SMC1A, FFAR2, MNT, SIRT1, MCM6, HSD17B12, PAQR4, INTS6, TMED2, RHOV, MFAP1, NPTN, SLC16A5, CD209, TNFSF12-TNFSF13, ADGRD2, TEAD3,
CRMP1, TBC1D25, GPR142, APPBP2, OTUB2, SRP19, HRK, ZNF454, KAT7, TNFSF15, ZNF571, PPP2R2A, ASPH, SLC6A9, TAS2R31, PHF11, REG3A, FNDC3B, EFHC1, NLGN4X, MMP15, LOC441528, WFDC12, PLCD3, C1QA,
CCL5, BTAF1, CX3CL1, PEX1, PITX3, PDE12, ETFDH, APOM, TADA3, ARHGEF12, INHBB, BEGAIN, CRKL, OR5AU1, CXCR6, RPP25, GGH, SLC31A1, BRD8, CLDN18, SLC25A20, ARHGAP1, CYP2B6, MOGAT1, IDE,
RSPO3, PIK3CD, OR2T1, ATG4B, COL5A2, GRK7, PRPF3, G6PC2, PHKG2, HSD11B2, AGBL3, FBXO21, KLHL9, H2AC8, H4C13, GTPBP1, TNPO3, IRX3, CYP2C9, SEC24B, IDH3B, ELP3, HMGCS1, MNX1, ITGB4,
RB1, RARS2, ADAM21, PCDHAC1, SDS, UNC5C, RAB10, PTPRC, LSAMP, SLIT2, OGFOD2, TYROBP, SLC39A13, PSMD9, ZNF324, RAB43, EZR, IL26, NUCLEOLIN, HDAC7, PIP5K1C, RPGR, GSK3B, HLA-C, PPP2CA,
TAF1A, AMY2B, WNK1, GALNT7, RNASEH2A, PPIH, CELA2B, CD34, PGAP1, JUP, FBXL20, MXD3, PCDHA10, ABCC13, GCKR, LENG8, NIN, CHRNA3, CIITA, HAUS1, SERPINA12, KCNJ4, SLC5A11, ARHGAP24, NECTIN2,
PLCB4, GK2, TUBB, CKAP5, GALNT13, GPR31, RPS9, PBX1, GALNTL5, IL12A, AKR1C3, RPS6KB1, SYT9, TAS2R42, DNMT1, TNFRSF14, CHRNB2, TRIM45, CDC37, COPE, NUDT1, SLC25A22, RASAL1, ZNF791, SSX8P,
OR4K17, OR2S2, SYTL2, ZNF800, IL1RAP, UBE3A, BRD1, SCN5A, CAMK1G, SIRT2, MORC3, PMM1, SOX14, CENPF, GTPBP3, CACNA1F, TATDN2, EFNB2, UNKL, HBE1, ADD1, ATF7IP2, KAT5, ARID4A, SERPING1,
FGFR1, OR5M1, SGO1, MYBPH, LOC100653162, TRIP11, NUP107, SPINK4, SKIL, ITGA4, SLC6A16, ATP11A, SUCLG2, IL1B, GALNS, ADAMDEC1, LHX5, ACTC1, MAN1A2, DNASE1L2, TRIM24, TRIM26, IRGC, OXSM, IL1R1,
LSM7, RAB35, KCNG4, CCDC12, RAB22A, CANX, RACGAP1, PREPL, CHST1, ADGRG5, NXF1, CCL8, LGSN, ARHGDIB, LSM2, TWF1, CHGA, IFNGR1, ILF2, NME4, ANOS1, HSPA1A, ARL9, RNF20, SPOCK3,
TRIB3, CYP11B2, KIF13B, OXCT1, ICAM4, BMP15, IFT54, DNAJB11, XYLB, CYP17A1, NELL1, RPS15A, SEM1, POLR3G, NCS1, CCNDBP1, PCDH15, CLIP1, MAP4K3, PLK3, OR1B1, AASDHPPT, SPNS1, FNTA, ST6GALNAC4,
HARS1, KLK1, ACOT12, CNNM4, DKC1, PRKD3, RBM8A, RHBDL1, TNFRSF19, MLC1, FZD8, TNFSF12, GUCA2A, GOPC, ABL2, IL25, ATN1, CYBRD1, H2AB2, COPS5, INSM1, RHOB, VHLL, DYNC1H1, CYP26A1,
SMARCA5, CAMK4, EIF2B3, DDX21, PLCH1, RNF146, MAP3K15, TXN, PEX3, CBX6, PSMD8, HIF1A, PCSK9, NDUFA1, PHPT1, ST3GAL5, RBMX, CYP8B1, RFC1, TMX3, RP1, SEMA3A, ZNF230, LPAR3, SCRT1

Decreased fitness (333):
PKN1, ZNF721, CIRSR, IL12RB1, LYN, ANP32B, CLK2P1, RNF39, SOX9, NEK5, ZNF484, MKRN1, CBX4, DDX17, OIP5, ZMYM1, PIK3R5, TRMT1, SOX7, TPO, TMEM209, PRDM4, RBBP4, FBXO17, MIB1,
ZMIZ1, GAP43, PLD2, EIF2D, SNAPC2, ZNF766, TRIM7, ZNF623, BRCA1, CASP14, PLA2G3, ATP5PB, EME1, TCOF1, TGFBR2, PPARD, THBS1, MYO1A, DDHD2, GNE, PHKA1, GOT2, ATP8A2, PRPF6, NOS2,
LUC7L2, AKT1, KRT13, UBE2R2, CDKN1A, NLN, KCNJ6, ZNF462, GBX1, CALM2, EMP2, VTA1, TMPRSS11B, CFD, SSH3, C1QBP, HSPA14, UQCRC1, CELA1, SLC17A2, MRPL38, OR52L1, FXYD1, SLITRK5, RAB11FIP3,
RNF181, BAG1, ATXN3, FXYD7, RAX2, PIR, PPP4C, PITPNM1, FOXP2, RLIM, CELF3, LAMB3, SLC18A2, ARHGAP17, PRPSAP1, ZNF684, PHAX, SGK1, FIP1L1, FOXK1, PPP1R10, TCF7, FAF1, FGF17, SLC28A2,
TMEM94, SDR16C5, MAT1A, HSF1, TAF1B, NACA4P, PRDX6, ALDH3B2, CENPA, PSKH1, PROC, HS3ST3B1, STK35, KAT2A, CIC, SULT1A1, KATNB1, TAS2R1, TGFB2, STK17B, ELL, RNF141, SLC35E1, CCNC, PER2,
CCNB1, SP1, ACAD9, TNKS, TMEFF2, TMEM33, RASL11B, HBD, PHKB, MGAT3, MAD1L1, ZNF473, NEDD8, NDUFA11, TFAP2A, RICTOR, FBXL19, DNAJB12, LMBR1, PRF1, WTAP, COMT, F2, PHACTR1, WNT7B,
RBX1, CYBA, ADK, DNM1P46, PRICKLE4, ZSCAN10, CTSA, RASA1, ZNF689, CD58, KIR2DL2, HSP90B1, UBXN8, SLC19A3, ZNF610, ATP6V0E2, RUFY1, LAPTM4A, ERH, MIS18BP1, RDH8, POP1, BAZ1A, ETV1, GLS,
MEX3B, LRFN1, MAP2, PCDHA4, CADM3, YES1, FCGR2B, RPL23A, CYB5R3, IMMP1L, FKBP1A, ROCK2, NT5M, CPT1B, DPYD, IGFBP5, COXFA4L2, PFDN1, ZNF117, USP39, VEZF1, CTTN, PRKAR1A, SLC9A2, ENSA,
NDUFA2, PLAG1, SLC25A3, LPAR4, HCRTR2, ZNF234, BCL2L13, ADCK1, GATAD2A, USP20, NUP153, BMP8A, FBXO3, UBE4B, PPP1R7, SEC24D, EBF2, IMP4, MT1F, AURKB, PHACTR3, CHML, ZFHX3, SEC23A, THRA,
NUMB, CDH7, NLRP12, MDH1, NDUFS7, REPIN1, STON1-GTF2A1L, SLC26A9, SLC25A4, KRT28, MTMR1, RBM15, SUGT1, MPPED1, RHCE, SOAT2, DDX60, RPS29, USP37, SARDH, PLXNC1, SOX6, TPM2, AIFM3, GRB2,
STK38L, SNRNP200, SLC25A18, TBP, ZCCHC9, SLC29A3, UBQLN4, ZMAT2, LARS1, UHRF2, ABCC3, EHHADH, SLC7A10, UCK2, ZNF436, WDR33, FCGR2A, TULP4, ELOC, HRAS, U2SURP, SLC36A2, AKAP9, ZNF557, HCCS,
SEMA6A, ARHGDIG, OR2L13, MAPKAPK2, ZIK1, ZNF43, AIRE, G3BP1, PLOD2, UBE2F-SCLY, MAPKAPK5, DYNLT3, TMOD1, C5AR1, HNRNPC, ABCB5, POLD1, PNPLA6, DSG1, MAP3K14, ILK, ATR, SLC13A1, ADAM17, PHKG1,
HK3, MCM5, MED26, MYC, CCL21, NCOA2, SNRPA1, TGFB1I1, MYO18A, KHSRP, RGSL1, EBP, TWIST1, IMPG2, USP9X, CSE1L, TOP2A, ATP13A2, NFX1, TRIM50, ZNF681, B4GALNT4, CDKL1, ZNF208, CLCA2,
PDE11A, NES, TGFBR3, SGPP2, KIR2DL1, KHDRBS1, ORM2, FRMPD2
